V4L.p
Caenorhabditis elegans, Alliance of Genome Resources curated wild-type expression

post-embryonic cell of pedigree V4L.p

Identifier: WBbt:0007432
Parent terms: is a post-embryonic cell

Genes expressed here (3):
- pop-1 (Protein pop-1): (Nematoda Life Stage, immunohistochemistry) PMID:11171341
- mcm-4 (DNA replication licensing factor mcm-4): (Nematoda Life Stage, immunohistochemistry) PMID:21146520
- elt-1 (GATA-type domain-containing protein;Transcription factor elt-1): (L2 larva Ce, RNA in situ) PMID:29108019
